Translocation of ZAP-70 to Immunological synapse
Homo sapiens, Harmonizome dataset Reactome Pathways 2014

Link: http://www.reactome.org/PathwayBrowser/#/R-HSA-202430
Set type: pathway

Genes (21):
HLA-DRA, HLA-DPA1, HLA-DRB1, CD247, HLA-DQB2, HLA-DQA1, CD3G, HLA-DPB1, CD3D, CD4, HLA-DQA2, TRBV12-3, CD3E, LCK, ZAP70, TRBC1, TRAC, HLA-DRB5, HLA-DRB4, HLA-DQB1, HLA-DRB3
